microRNA set: post-embryonic camera-type eye development (GO:0031077)
Species: Mus musculus
Database: miEAA, GO Annotations indirect mature

microRNAs (42):
mmu-miR-106a-5p, mmu-miR-10a-5p, mmu-miR-10b-5p, mmu-miR-126a-3p, mmu-miR-129-5p, mmu-miR-145a-5p, mmu-miR-146a-5p, mmu-miR-150-5p, mmu-miR-15a-5p, mmu-miR-15b-5p, mmu-miR-16-5p, mmu-miR-17-3p, mmu-miR-17-5p, mmu-miR-188-3p, mmu-miR-1907, mmu-miR-195a-5p, mmu-miR-1a-3p, mmu-miR-20a-5p, mmu-miR-20b-5p, mmu-miR-29b-3p, mmu-miR-3093-5p, mmu-miR-3102-3p, mmu-miR-322-5p, mmu-miR-329-3p, mmu-miR-340-5p,
mmu-miR-344d-3p, mmu-miR-344e-3p, mmu-miR-362-3p, mmu-miR-369-3p, mmu-miR-374b-5p, mmu-miR-381-3p, mmu-miR-410-3p, mmu-miR-466f-3p, mmu-miR-466i-3p, mmu-miR-497a-5p, mmu-miR-499-5p, mmu-miR-539-3p, mmu-miR-669f-3p, mmu-miR-673-5p, mmu-miR-7a-5p, mmu-miR-7b-5p, mmu-miR-93-5p
